# leiomyoma

Organism: Homo sapiens
Source: Rat Genome Database disease ontology annotations
Evidence codes: EXP inferred from experiment; IAGP association of genotype and phenotype; IEP expression pattern; IMP mutant phenotype; ISO sequence orthology

A cell type benign neoplasm that is a benign tumor of smooth muscle cells.

Genes annotated directly (44):
- ESR1 (estrogen receptor 1): EXP from CTD PMID:18701604
- PTEN (phosphatase and tensin homolog): IEP PMID:17097286; IEP PMID:18000229
- TGFBR1 (transforming growth factor beta receptor 1): ISO PMID:17505012
- BAK1 (BCL2 antagonist/killer 1): IEP PMID:16962107
- EZH2 (enhancer of zeste 2 polycomb repressive complex 2 subunit): ISO PMID:22504913
- BAX (BCL2 associated X, apoptosis regulator): treatment, ISO PMID:23789224
- PDGFA (platelet derived growth factor subunit A): IEP PMID:16294022
- FZD2 (frizzled class receptor 2): IEP PMID:12909487
- CSNK2B (casein kinase 2 beta): IEP PMID:25327614
- HNRNPM (heterogeneous nuclear ribonucleoprotein M): IEP PMID:18566572
- PCP4 (Purkinje cell protein 4): IEP PMID:14561813
- GPER1 (G protein-coupled estrogen receptor 1): EXP from CTD PMID:31468104
- PDGFB (platelet derived growth factor subunit B): IEP PMID:16294022
- BCL2 (BCL2 apoptosis regulator): IEP PMID:16962107 | treatment, ISO PMID:23789224
- PARP1 (poly(ADP-ribose) polymerase 1): treatment, ISO PMID:21896544
- TSC2 (TSC complex subunit 2): EXP from CTD PMID:15937110; IEP PMID:21145542
- COMT (catechol-O-methyltransferase): IEP PMID:16730007 | susceptibility, IAGP PMID:16443508
- FGF2 (fibroblast growth factor 2): disease progression, IEP PMID:16139411
- FGF1 (fibroblast growth factor 1): disease progression, IEP PMID:16139411
- AR (androgen receptor): IAGP PMID:15704521
- FASLG (Fas ligand): IEP PMID:18000229
- LNPEP (leucyl and cystinyl aminopeptidase): disease progression, IEP PMID:7446622
- MYC (MYC proto-oncogene, bHLH transcription factor): treatment, ISO PMID:22302692
- HMGA2 (high mobility group AT-hook 2): IAGP PMID:8954805
- BCL2L1 (BCL2 like 1): IEP PMID:16962107
- PTGER3 (prostaglandin E receptor 3): IEP PMID:17407572
- SFRP1 (secreted frizzled related protein 1): EXP from CTD PMID:15972578; IEP PMID:15972578
- EGFR (epidermal growth factor receptor): EXP from CTD PMID:31468104
- WNT7A (Wnt family member 7A): IEP PMID:11232041
- CAV1 (caveolin 1): IEP PMID:17952758
- MKI67 (marker of proliferation Ki-67): ISO PMID:22302692
- CCNG1 (cyclin G1): IEP PMID:12634633
- FGF7 (fibroblast growth factor 7): IEP PMID:18566572
- PTK2 (protein tyrosine kinase 2): IMP PMID:12517589
- SMAD3 (SMAD family member 3): EXP from CTD PMID:22228119
- PCNA (proliferating cell nuclear antigen): IEP PMID:18000229 | treatment, ISO PMID:21896544
- WNT5B (Wnt family member 5B): EXP from CTD PMID:15972578; IEP PMID:15972578
- KIF5C (kinesin family member 5C): IEP PMID:20396563
- NOS3 (nitric oxide synthase 3): IEP PMID:10671823
- INHBA (inhibin subunit beta A): EXP from CTD PMID:22228119
- KAT6B (lysine acetyltransferase 6B): IAGP PMID:15313893
- MMP2 (matrix metallopeptidase 2): IEP PMID:17943549
- IGFBP6 (insulin like growth factor binding protein 6): IEP PMID:15705628
- XRCC1 (X-ray repair cross complementing 1): susceptibility, IAGP PMID:15760950

Shown not to apply (1):
- PGR (progesterone receptor): no association, IAGP PMID:15807882

Further genes annotated to more specific terms (19):
- ADA (adenosine deaminase)
- BET1L (Bet1 golgi vesicular membrane trafficking protein like)
- CD44 (CD44 molecule (IN blood group))
- CHEK2 (checkpoint kinase 2)
- COL4A1 (collagen type IV alpha 1 chain)
- COL4A2 (collagen type IV alpha 2 chain)
- COL4A5 (collagen type IV alpha 5 chain)
- COL4A6 (collagen type IV alpha 6 chain)
- COL6A3 (collagen type VI alpha 3 chain)
- DAPK1 (death associated protein kinase 1)
- FH (fumarate hydratase)
- GSTM5 (glutathione S-transferase mu 5)
- IRS1 (insulin receptor substrate 1)
- KRAS (KRas proto-oncogene, GTPase)
- MED12 (mediator complex subunit 12)
- NTM (neurotrimin)
- NUAK1 (NUAK family kinase 1)
- PTCH1 (patched 1)
- TNRC6B (trinucleotide repeat containing adaptor 6B)

Identifier: DOID:127
Synonyms: fibroid; fibroids; Fibroid Tumor; Fibroid Tumors; Fibroid Uterus; Fibromyoma
Parent terms: is a cell type benign neoplasm; is a Muscle Tissue Neoplasms
Child terms with annotated genes: uterine fibroid (18); leiomyoma cutis (1); leiomyomatosis (3); Epithelioid Leiomyoma (2)
